Organism: Drosophila melanogaster
Source: Gene Ontology annotations
Aspect: biological process
Evidence codes: IBA biological aspect of ancestor; IMP mutant phenotype; ISS sequence or structural similarity

Genes annotated directly (6):
- Dd (Dullard): involved in, ISS
- kud (kuduk): involved in, IMP PMID:28716842
- Lam (Lamin): involved in, IMP PMID:15996653; IMP PMID:9166402; IBA
- LamC (Lamin C): involved in, IBA
- wash (washout): involved in, IMP PMID:25754639
- yuri (yuri gagarin): involved in, IBA

Further genes annotated to more specific terms (17):
Topors Tmem43 CG5498 Cnep1r1 Vps60 shrb p47 MAN1 CG42383 Ote Nin twe Ankle2 Lpin pelo Nemp Vps20

GO term: nuclear envelope organization
A process that is carried out at the cellular level which results in the assembly, arrangement of constituent parts, or disassembly of the nuclear envelope.
Identifier: GO:0006998
Synonyms: nuclear envelope organisation
Parent terms: is a membrane organization; part of nucleus organization; part of endomembrane system organization
Child terms with annotated genes: microtubule organizing center attachment site organization (1); nuclear membrane organization (19)
